microRNA set: cellular response to vascular endothelial growth factor stimulus
Species: Mus musculus
Database: miEAA, miRPathDB GO Biological process mature

microRNAs (1):
mmu-miR-33-5p
